Kinase: RIPK4 (receptor interacting serine/threonine kinase 4)
Organism: Homo sapiens
Source: KEA3, BioGRID 2021 library
Content: binding partners from BioGRID

Interacting proteins (333):
ABCD3, ABCE1, ACLY, AFG2A, AFG2B, AFG3L2, AGK, AGPS, AGT, AIFM1, AIRIM, AK2, AKAP12, AKAP8L, ALG1, AMBRA1, ARAF, ARL6IP1, ARMC5, ARMCX5, ATAD3A, ATAD3B, ATP5F1A, ATP5F1C, AURKB,
AVIL, BAG2, BAG5, BAG6, BBS7, BIRC2, BIRC3, BTRC, CAD, CAND1, CCDC138, CCDC47, CCT2, CCT3, CCT8, CD79B, CDC37, CDC42EP1, CDC7, CDIPT, CDK5RAP1, CDKAL1, CEP78, CHP1, CIAO2B,
CLN6, CLPB, CLUH, CNP, COPA, COPB1, COQ8A, COX20, COXFA4, CPT1A, CSNK1A1, CSNK1D, CSNK1E, CUL1, DDX52, DDX54, DHRS7B, DNAJA1, DNAJA2, DNAJA3, DNAJA4, DNAJB1, DNAJB11, DNAJB12, DNAJB14,
DNAJB6, DNAJC7, DPM1, ECD, ECI2, ECT2, EDEM3, EMD, ENPP6, ERAL1, ERBIN, ESS2, ESYT2, EXOC2, FAF2, FAR1, FARP1, FARP2, FARSA, FBXW11, FECH, FKBP5, FKBP8, FLII, FSD1L,
GART, GBA1, GBF1, GCN1, GLA, GLG1, GPC3, GPC4, GPRASP2, GPSM3, GTF2I, GTF3C3, GTPBP6, H1-1, HADHA, HADHB, HAVCR2, HAX1, HELLS, HIF1AN, HIGD1A, HIGD2A, HLA-B, HNRNPK, HSP90AA1,
HSP90AA4P, HSP90AB1, HSPA4, HSPA4L, HSPA6, HSPA8, HSPB1, HSPD1, HUWE1, IKBKG, ILK, IPO4, IQGAP3, IQSEC1, IRAK1, IRS4, JAGN1, JPH1, KANK2, KATNAL2, KLC1, KSR1, LEMD3, LPCAT1, LRBA,
LRRC41, LRRC59, MADD, MAGED1, MAIP1, MAP7D3, MAPKAP1, MARCHF7, MDN1, METAP2, MIA3, MICOS13, MLF2, MRPL23, MRPL48, MT-CO2, MTHFD1, MTHFD1L, MTPAP, MTR, NAA16, NAP1L1, NCAPD3, NDUFA10, NDUFA8,
NDUFA9, NDUFAF4, NDUFB10, NDUFB4, NF2, NFXL1, NOB1, NTPCR, NUP133, OSBPL8, P4HA1, PAF1, PELO, PFAS, PFKM, PHLDB3, PIK3R1, PIK3R3, PIK3R4, PISD, PJA2, PNKD, POLE, POLR1C, POLR2B,
POLR3B, PPP2R1A, PPP5C, PPP6C, PPP6R1, PRDX3, PRKCB, PRKCD, PRKCH, PRKCI, PRKDC, PRR14L, PRTG, PSMB2, PSMC2, PTGES3, PTOV1, PURB, RADX, RAF1, RB1CC1, RBX1, RCC1, RFC5, RHOA,
RHOT2, RIBC2, RICTOR, RIPK4, RNF138, RPAP3, RPLP0P6, RPLP1, RPLP2, RPS27, RPS27L, RTEL1, RUVBL2, SAMHD1, SARS1, SCFD1, SCO1, SCO2, SDC2, SDC4, SDF2L1, SDF4, SEC16A, SEC61B, SENP1,
SEPTIN1, SERPINA7, SFXN2, SFXN4, SKP1, SLC16A1, SLC25A1, SLC25A12, SLC25A13, SLC25A21, SLC25A22, SLC25A3, SLC25A5, SLC25A6, SLC27A4, SLC35E1, SMC1A, SMC3, SMG5, SMG7, SMTN, SPAG8, SQSTM1, SRPRA, SSR4,
STIP1, STK26, STK3, STUB1, TARS1, TBL2, TCF25, TECR, TFB1M, THBS3, TIMM17A, TIMM50, TMEM201, TMPO, TNFAIP3, TOMM70, TP53, TRAF7, TRAFD1, TRAP1, TRIM4, TSC2, TTK, TUBA1B, TUBB,
TUBB2A, TUBB2B, TUBB3, TUBB4A, TUBB4B, TUBB6, TUBGCP2, TUBGCP6, TYK2, UBA1, UBE3C, UBL4A, UCHL5, UQCRC2, VIRMA, VPS4A, VWA5A, VWA8, VWC2L, WDR48, WDR6, XIAP, XPO1, YME1L1, YWHAB,
YWHAE, YWHAH, YWHAQ, YWHAZ, ZNF281, ZNF469, ZNF507, ZNRD2
